turbinate
Homo sapiens, Harmonizome dataset GeneRIF Biological Term Annotations

Set type: biological term
Association: gene-biological term associations from literature-supported statements describing functions of genes
Measurement: association by literature curation

Genes (10):
CHIT1 HGF LCN2 BRAF CCL5 PEBP1 HIF1A FSCN1 CHIA P2RY12
